# Azinphos-methyl BOSS

Organism: Homo sapiens
Source: Enrichr library DSigDB
Set type: genes related to a drug: targets, kinase assay hits, perturbation signatures and literature links
Resource: http://tanlab.ucdenver.edu/DSigDB/DSigDBv1.0/

Genes (21):
AATF, ALDH1A1, ALOX15, CYP19A1, CYP3A4, ESR1, HPGD, HSD17B10, IL1B, KAT2A, MAPK1, MAPT, NFE2L2, PALLD, PLK1, PPARD, PPARG, PRMT1, TDP1, VDR, WRN
